Bacillus atrophaeus: curated Gene Ontology annotations
Source: UniProt-GOA
Evidence codes: EXP inferred from experiment

5-hydroxy-L-tryptophan decarboxylase activity (molecular function, GO:0036467)
- I0DFJ0 (Aromatic-L-amino-acid decarboxylase): enables, EXP PMID:33713143

L-dopa decarboxylase activity (molecular function, GO:0036468)
- I0DFJ0: enables, EXP PMID:33713143

L-tryptophan decarboxylase activity (molecular function, GO:0036469)
- I0DFJ0: enables, EXP PMID:33713143; enables, EXP PMID:23628927

phenylalanine decarboxylase activity (molecular function, GO:0050174)
- I0DFJ0: enables, EXP PMID:33713143; enables, EXP PMID:23628927
